mitochondrial translational termination
Candida albicans SC5314, Gene Ontology annotations

The process resulting in the release of a polypeptide chain from the ribosome in a mitochondrion, usually in response to a termination codon (note that mitochondria use variants of the universal genetic code that differ between different taxa).

Identifier: GO:0070126
Synonyms: mitochondrial translation termination
Parent terms: is a translational termination; part of mitochondrial translation
Aspect: biological process
Evidence codes: IBA biological aspect of ancestor

Genes annotated directly (1):
- CAALFM_C105400CA (uncharacterized protein): involved in, IBA
